# sperm head plasma membrane

Organism: Rattus norvegicus
Source: Gene Ontology annotations
Aspect: cellular component
Evidence codes: IBA biological aspect of ancestor; IDA direct assay; IEA electronic annotation; ISO sequence orthology

The plasma membrane that is part of the head section of a sperm cell.

Genes annotated directly (6):
- Adam24 (ADAM metallopeptidase domain 24): is active in, IBA | located in, ISO
- Adam29 (ADAM metallopeptidase domain 29): is active in, IBA | located in, ISO
- Adam30 (ADAM metallopeptidase domain 30): is active in, IBA | located in, IEA
- Hsp90ab1 (heat shock protein 90 alpha family class B member 1): located in, IDA PMID:24478030
- Opn4 (opsin 4): located in, ISO
- Rho (rhodopsin): located in, ISO

Genes annotated directly: is active in, IBA (7):
- Adam1a (ADAM metallopeptidase domain 1a)
- Adam1b (a disintegrin and metallopeptidase domain 1b)
- Adam21 (ADAM metallopeptidase domain 21)
- Adam25 (ADAM metallopeptidase domain 25)
- Adam26a (a disintegrin and metallopeptidase domain 26A)
- Adam34 (a disintegrin and metallopeptidase domain 34)
- Adam34l (a disintegrin and metalloprotease domain 34-like)

Identifier: GO:1990913
Parent terms: is a plasma membrane region; part of sperm head; part of sperm plasma membrane
